Organism: Homo sapiens
Source: Probes & Drugs

Targets (4):
- KDM4E (lysine demethylase 4E): biochemical pActivity 4.45
- FFP: biochemical pActivity 4.35
- MAPT (microtubule associated protein tau): biochemical pActivity 4.47
- FBXO3 (F-box protein 3): biochemical pActivity 5.15

Compound: PD120623
